# ARID3B (AT-rich interaction domain 3B)

Organism: Homo sapiens
Source: ChEA3 tissue library, breast
Content: genes co-expressed with the factor in samples of this tissue

Co-expressed genes (300):
FOXD4L4, AC011431.1, C1orf146, RP11-432M8.3, UQCRFS1P3, MTND3P17, OR52B4, RP11-481A20.8, ZNF114P1, RPL7AP72, OR7E160P, RP5-1118D24.2, MTND2P11, RP11-335E8.1, RARRES2P3, MED15P4, BCOR, H2AB1, GNG5P3, ARL2BPP2, SSX9P, RP11-376N17.4, IGLJCOR18, RP11-677M14.6, TBC1D3JP,
RPS2P39, RP13-93L13.1, CNN2P12, RP11-593F5.1, RP4-592A1.2, RP11-1137G4.5, MTCO3P17, RND2, MT3, DCANP1, RP11-795A2.2, TRAV24, RAF1P1, RP11-323A7.1, ZSWIM5P1, OR14J1, RPL7AP12, CTB-186H2.2, ANKRD20A18P, MTCO2P17, TRGV6, CTC-344H19.6, KB-1572G7.5, HAPLN4, GOLGA6L4,
AC017079.4, OR7E161P, SOCS5P4, SNX18P2, MTND1P36, RPL23AP96, MTND4LP17, IL36G, OR1S1, TAS2R39, GOLGA6L3P, MTND4LP2, MTCO1P54, RP4-592A1.4, OR4F6, RP11-274M17.2, PRR35, SOX5P1, CTB-14A14.2, RP4-778K6.1, AC011233.2, TRAV25, SSX7, HLA-U, ZBED1P1,
NAMPTP2, OR7E89P, VDAC2P4, MOGAT1, AC016991.1, ZNF74, RP11-288E14.2, RP11-241I20.4, RP11-432M8.16, OR2T33, MTATP6P17, CTC-571O20.1, RP1-300I2.2, METTL24, DBET, AC010967.1, YWHAEP7, MED15P8, RP11-88E18.1, FGD5P1, BCAS2P3, RBPJP5, UBE2Q2P6, TET1P1, TBC1D3P1,
SLC18A3, TMEM207, AL662852.1, AL929561.1, BX248413.1, CR388407.1, CR547123.1, CR933783.1, FAM166AP3, ALG1L11P, RPEP6, RP11-72K17.1, LSM3P5, OR5AC1, RP11-56M3.1, KRTAP19-8, SPDYE2B, CTD-2302E22.1, MTND1P29, RP11-467I20.4, RP11-341D18.5, PLA2G12AP2, UBE2F-SCLY, RP11-7F18.1, NCF1,
DGKD, WASF5P, RP11-432M8.2, AC243790.1, RPL23AP20, H2AC3P, CTB-50E14.5, CTB-60B18.10, RP11-760D2.4, OR2B4P, FAM24A, RP11-754I20.3, FTOP1, HNRNPA1P5, DUX4L33, AP000648.6, HSD3B2, RP11-466C23.5, WEE2, OR52Q1P, ARHGAP42P3, KRT76, RP11-677M14.5, VDAC1P9, AC002486.3,
AC098614.1, RP11-822E23.3, SLC29A4P2, SFTPA2, RP4-682E18.1, OACYLP, CERK, DPY19L1P1, VN1R48P, KRTAP1-3, PDCD5P2, SLC25A5P3, MTCO1P8, OR7E87P, FAM174A, MTND2P26, MILR1, CHAT, DUX4L31, RPL13P6, DRICH1, RP11-97I14.1, TIFAB, RP4-607J2.1, RP4-803A2.2,
BEND7P1, YWHAQP5, SH2D6, BICDL1, FAM216A, DUOX2, RP11-864I4.1, C10orf105, KCTD16, MTCO3P8, TAS2R2, C16orf82, NCF1B, RPL31P56, MED10, RP11-510M2.4, PIP5K1P1, RP11-232D9.2, CORO2A, BTF3P8, UBE2O, RPS3AP17, IL22RA2, KCNS1, PCMTD1P1,
OR7E117P, ELSPBP1, FSHR, RP11-680G24.4, GOLGA6L9, RP11-1137G4.4, RP11-3K16.1, CTD-2666L21.3, TAAR1, RPS2P55, TM4SF19, NETO1, IPCEF1, BRD9P2, MTND5P15, GEMIN8P2, RP11-597M17.3, OR1F2P, TFDP2, TMEM210, MYH13, TAS1R1, KRTAP10-8, RP11-710M11.1, ATCAY,
AC009237.10, RPS26P45, CDH9, GARIN3, SLC16A11, PPP1R26P4, HLA-C, RP11-424E7.6, DYNC1I2P1, ZNF7, NKPD1, MAN1A2P1, SVOP, OR13I1P, ZNF879, SLC16A13, GS1-114I9.3, NUTM2F, RNF5, RP11-767C6.1, PSG3, AGXT2, AC008155.1, GARIN1A, TCEAL4P1,
PKN1, DDX6P1, CHRNA4, RP11-347H15.5, AC006335.2, RPS23P3, VWA3A, PRF1, GPRC5D, UBE2CP2, RP3-509I19.6, RP11-483E23.2, RPS19P1, HCST, ADAMTS7P3, OR52W1, RP11-435I10.4, STIMATE, ATP12A, RHOC, IL9RP4, DNM1P46, CTD-2233C11.3, TDRD10, RPL13P,
RP5-984P4.1, AC005281.1, CTD-2501B8.5, RPS27AP1, PNPLA3, PPP1R26P3, METTL8P1, SUMO2P2, SNX18P5, DNAJC18, SUPT3H, FAM236A, ZSWIM5P2, RP11-44D5.1, RP4-736I12.1, NUDT19, LAT, CORO7, ZNF965P, PPP1R26P5, BCL2L11, RPL3P1, EVX2, ENHO, SH2D2A
